AZOOSPERMIA, OBSTRUCTIVE, WITH NEPHROLITHIASIS
Rattus norvegicus, Rat Genome Database disease ontology annotations

A disease characterized by male infertility due to obstruction at the head of the epididymis, as well as hypercalciuria and kidney stones.

Identifier: DOID:9004144
Synonyms: OAZON; obstructive azoospermia with nephrolithiasis
Parent terms: is a azoospermia; is a nephrolithiasis
Evidence codes: ISO sequence orthology

Genes annotated directly (1):
- Cldn2 (claudin 2): ISO from ClinVar; ISO from OMIM
